Organism: Saccharomyces cerevisiae
Source: YeastEnrichr library PPI Hubs BioGRID 2018
Set type: interaction partners of the named gene

Genes (67):
- ADK1 (adenylate kinase ADK1)
- BUD13 (Bud13p)
- BUD31 (U2 snRNP complex subunit BUD31)
- CBC2 (nuclear cap-binding protein subunit CBC2)
- CBP3 (Cbp3p)
- CCR4 (CCR4-NOT core exoribonuclease subunit CCR4)
- CEF1 (Cef1p)
- CLU1 (translation initiation factor 3 subunit CLU1)
- COP1 (coatomer subunit alpha)
- CRM1 (exportin CRM1)
- CUS1 (U2 snRNP complex subunit CUS1)
- CUS2 (U2 snRNP complex subunit CUS2)
- CWC21 (U2-type spliceosomal complex subunit CWC21)
- DHH1 (DExD/H-box ATP-dependent RNA helicase DHH1)
- EMC6 (Emc6p)
- FAP1 (Fap1p)
- GPH1 (glycogen phosphorylase)
- HMO1 (Hmo1p)
- HSH155 (U2 snRNP complex subunit HSH155)
- IDS2 (Ids2p)
- IPT1 (inositolphosphotransferase)
- LEA1 (U2 snRNP complex subunit LEA1)
- LSM4 (U6 snRNA complex subunit LSM4)
- MER1 (Mer1p)
- MUD2 (Mud2p)
- NAM8 (Nam8p)
- NAN1 (Nan1p)
- NOG2 (putative GTPase NOG2)
- PRP19 (E3 ubiquitin-protein ligase PRP19)
- PRP2 (DEAH-box RNA-dependent ATPase PRP2)
- PRP21 (Prp21p)
- PRP45 (mRNA splicing protein PRP45)
- PRP46 (mRNA splicing protein PRP46)
- PRP9 (SF3a splicing factor complex subunit PRP9)
- REX2 (Rex2p)
- RIE1 (Rie1p)
- RSE1 (U2 snRNP complex subunit RSE1)
- RSM22 (tRNA methyltransferase RSM22)
- SCC2 (cohesin-loading factor complex subunit SCC2)
- SEC27 (coatomer subunit beta')
- SF3A1
- SHM2 (glycine hydroxymethyltransferase SHM2)
- SIZ1 (SUMO ligase SIZ1)
- SMB1 (mRNA splicing protein SMB1)
- SMD1 (mRNA splicing protein SMD1)
- SMD2 (mRNA splicing protein SMD2)
- SMD3 (mRNA splicing protein SMD3)
- SMX2 (mRNA splicing protein SMX2)
- SNU56 (Snu56p)
- SNU66 (U4/U6-U5 snRNP complex subunit SNU66)
- SPC24 (kinetochore-associated Ndc80 complex subunit SPC24)
- SPP381 (U4/U6-U5 snRNP complex subunit SPP381)
- SSK2 (mitogen-activated protein kinase kinase kinase SSK2)
- STM1 (Stm1p)
- SYF2 (Syf2p)
- TAT1 (amino acid transporter TAT1)
- THI22 (putative phosphomethylpyrimidine kinase)
- TIF4631 (translation initiation factor eIF4G)
- TIF4632 (translation initiation factor eIF4G)
- TMN3 (Tmn3p)
- UBP15 (ubiquitin-specific protease UBP15)
- UTP13 (U3 snoRNA-associated protein UTP13)
- VMA1 (H(+)-transporting V1 sector ATPase subunit A)
- YCK2 (serine/threonine protein kinase YCK2)
- YDR131C (uncharacterized protein)
- YME2 (Yme2p)
- YRA1 (RNA-binding protein YRA1)

Gene list: PRP11
